Mycobacterium Abscessus
Homo sapiens, Enrichr library Rare Diseases AutoRIF Gene Lists

Set type: genes associated with a disease
Resource: https://amp.pharm.mssm.edu/geneshot/

Genes (140):
ABO ABR ACE ADM AFM AGA ANG APC APCS ATF1 ATF2 AVP BAD BAX BCR BORA C2 C3 CAD CASP1 CASP3 CAST CAVIN4 CBLIF CCS
CD4 CD80 CD86 CFP CFTR CHIA CIC CLEC7A CRP CYBB CYCS DAO DCT DEFB4A DST EDA EGR1 EMB ETV5 F3 FAU FEV FOXP3 GAN GATA2
HBD HEBP1 HLA-A HLA-B HLA-DQB1 HLA-DRB1 HMOX1 HP IDE IDS IFITM3 IFNAR1 IFNGR1 IFNGR2 IKBKG IL10 IL12RB1 IL17A IL17C IL18 IL32 INHA INS IRF8 IVD
KEL KIT KY LAT LGALS3 LIPA LPA MAG MAL MCC MNT MOK MOS MPG MR1 MSC MSRA MYC MYD88 NAT1 NFE2L2 NLRP3 NMS NOD2 NODAL
NQO1 NTM NUCLEOLIN PGC PGF PGLS POLE POR PTMS RAG2 RCC1 RPSA SCT SERPINA1 SFN SPP1 SQSTM1 SRC SRI SRL SRM STAT1 STAT2 STS SYK
TANK TAT TBX21 TG TGS1 TLR1 TLR2 TLR4 TNF TOP2A TST TUB TYR UBC VEGFA
